# cytidine to uridine editing

Organism: Bos taurus
Source: Gene Ontology annotations
Aspect: biological process
Evidence codes: IBA biological aspect of ancestor; IEA electronic annotation

The conversion of a cytosine residue to uridine in an RNA molecule by deamination.

Genes annotated directly (6):
- A1CF (APOBEC1 complementation factor): involved in, IEA
- AICDA (activation induced cytidine deaminase): involved in, IBA
- APOBEC1 (apolipoprotein B mRNA editing enzyme catalytic subunit 1): involved in, IBA; IEA
- APOBEC2 (apolipoprotein B mRNA editing enzyme catalytic subunit 2): involved in, IBA; IEA
- APOBEC3H (apolipoprotein B mRNA editing enzyme catalytic subunit 3H): involved in, IBA
- RBM47 (RNA binding motif protein 47): involved in, IEA

Identifier: GO:0016554
Parent terms: is a base conversion or substitution editing
